microRNA set: retrograde transport endosome to Golgi
Species: Homo sapiens
Database: miEAA, miRPathDB GO Biological process mature

microRNAs (1):
- hsa-miR-381-3p
